WAY-629114
Homo sapiens, Probes & Drugs

Targets (10):
- FFP: biochemical pActivity 4.6
- RORC (RAR related orphan receptor C): biochemical pActivity 4.93
- MAPT (microtubule associated protein tau): biochemical pActivity 4.5
- HTT (huntingtin): biochemical pActivity 4.45
- ALDH1A1 (aldehyde dehydrogenase 1 family member A1): biochemical pActivity 4.85
- LMNA (lamin A/C): biochemical pActivity 4.45
- POLB (DNA polymerase beta): biochemical pActivity 5.3
- TGR: biochemical pActivity 4.5
- KDM4E (lysine demethylase 4E): biochemical pActivity 4.6
- NPC1 (NPC intracellular cholesterol transporter 1): biochemical pActivity 5.35
